microRNA set: ADP-sugar diphosphatase activity (GO:0019144)
Species: Homo sapiens
Database: miEAA, GO Annotations indirect mature

microRNAs (30):
hsa-miR-4279, hsa-miR-1281, hsa-miR-1236-3p, hsa-miR-7977, hsa-miR-1260a, hsa-let-7a-5p, hsa-miR-6868-3p, hsa-miR-6865-3p, hsa-miR-1250-3p, hsa-miR-7111-3p, hsa-miR-153-5p, hsa-miR-3183, hsa-miR-6749-3p, hsa-miR-6769b-3p, hsa-miR-1248, hsa-miR-6515-3p, hsa-miR-323b-3p, hsa-miR-4723-3p, hsa-miR-877-3p, hsa-miR-4286, hsa-miR-5193, hsa-miR-660-3p, hsa-miR-532-3p, hsa-miR-218-5p, hsa-miR-1224-3p,
hsa-miR-615-3p, hsa-miR-1237-3p, hsa-miR-1260b, hsa-miR-4433b-5p, hsa-miR-34a-5p
